GO term: negative regulation of protein localization to cell surface
Species: Gallus gallus
Database: Gene Ontology annotations
Description: Any process that stops, prevents, or reduces the frequency, rate or extent of protein localization to the cell surface.
Identifier: GO:2000009
Synonyms: negative regulation of protein localisation at cell surface; negative regulation of protein localization at cell surface
Parent terms: is a negative regulation of protein localization; is a regulation of protein localization to cell surface
Regulates: negatively regulates protein localization to cell surface
Aspect: biological process
Evidence codes: IBA biological aspect of ancestor; IEA electronic annotation; IMP mutant phenotype

Genes annotated directly (2):
- SEMA3A (semaphorin 3A): involved in, IMP (occurs in axonal growth cone; has input NRP1; occurs in axonal growth cone; has input UniProtKB:F1N8P1) PMID:18039974
- GOPC (golgi associated PDZ and coiled-coil motif containing): involved in, IBA; IEA

Genes annotated directly: involved in, IEA (6):
- ACTN2 (actinin alpha 2)
- ARF6 (ADP ribosylation factor 6)
- COMMD1 (copper metabolism domain containing 1)
- PICALM (phosphatidylinositol binding clathrin assembly protein)
- SNX33 (sorting nexin 33)
- TAX1BP3 (Tax1 binding protein 3)
